# 19503096-Figure1aa

Organism: Homo sapiens
Source: Harmonizome dataset GeneSigDB Published Gene Signatures
Set type: PubMedID
Association: gene-PubMedID associations by PubMedID of publication reporting gene signature
Measurement: association by data aggregation

Genes (10):
MIR520A, MIR517B, MIR526B, MIR524, MIR127, MIR517A, MIR518B, MIR520G, MIR525, MIR520H

Study: PMID:19503096
Link: http://genesigdb.org/genesigdb/signaturedetail.jsp?signatureId=19503096-Figure1aa
